Organism: Homo sapiens
Source: Harmonizome dataset ENCODE Transcription Factor Binding Site Profiles
Set type: transcription factor binding site profile
Association: gene-transcription factor binding site profile associations by binding of transcription factor near transcription start site of gene in cell line
Measurement: transcription factor DNA-binding by ChIP-seq

Genes (2163):
CLSTN3, ANKRD16, CATSPERG, ARRB2, ALDH9A1, BMP4, C19orf81, CITED4, BLCAP, B3GNT1, CEP55, AARSD1, ADSL, ARHGEF26-AS1, CTU2, ANGEL2, BRPF1, ABCA1, BRMS1, DCAF13, AHSA2P, CERCAM, ANTXR1, MEIOC, ATP5PF,
CEND1, COPRS, B4GALT2, CNPPD1, CPEB1, ALG6, CADM1, AAA1, VMA22, CLCNKB, C1QBP, ABHD12, CD2AP, ACTRT3, TMEM266, LINC02913, CREBRF, CD6, CKAP2L, C1R, CMTR1, CTSB, ANAPC13, AHSG, APOL2,
ASPH, CGGBP1, CATSPER4, LINC03124, ASS1, CRTC2, CEACAM5, CCDC24, CD99P1, C1orf21, ATXN3, ADSS1, CGREF1, CACYBP, ATP5IF1, ARIH2OS, CCL23, CLDN3, AP5S1, ADGRL2, MRNIP, CCNF, CA8, ARK2N, CDV3,
ARRB1, CXorf58, AMPD3, CAMK2G, AKAP17A, CCS, CFAP90, BCL2L12, CADM2, CRABP1, ACSL3, CALR3, ARL6IP6, C14orf132, ADGRG2, CX3CR1, AVIL, CDK11B, CHRNB2, COQ4, CCND1, ARL15, TRMO, ADGRG6, ANKRD18DP,
CEACAM3, CEBPA, ANXA5, CMPK2, AGK, ADAMTSL5, ARSA, CNR1, CFAP52, DAPK1, CSNK2A2, CTPS1, ATRNL1, BOLA2B, ALDH4A1, COX6C, CHRND, DDX19B, DAGLB, CD209, ABL1, C5AR1, ABHD14A-ACY1, CTNNBL1, CYB561D2,
CCDC159, BAHD1, FAM194C, ADIG, CEP170, CCNL2, CACNA1H, ABCC3, CEACAM6, ARMH4, DCLK1, CUTA, CASK, ARFRP1, COL22A1, ARL4C, BMPR2, AMMECR1L, AMZ2, AREG, MYG1, CCDC107, COL27A1, CXXC4, CASP3,
GCNA, BAX, CCDC85C, CFAP58, CD47, ATP6V1B2, ANXA2P2, AMOTL2, ATP2A3, CYB5B, SNORC, CRMA, CBX8, CSH1, ADHFE1, CHEK2, C1QL3, A1BG-AS1, CASP8, ATG16L1, COL18A1, BARHL1, CYTH3, ANO1, MACIR,
CPNE4, CCDC47, CCNJ, ATPAF1, ARHGEF3, CHEK1, CENATAC, ARHGAP19, C2CD3, CLDND2, ARSJ, CDHR5, C1orf53, ACTR1A, ANOS1, BBS4, ATG3, ADAMTS17, CFAP68, ATRN, CDC40, ACCS, CYP1A1, CNNM3, AAGAB,
BZW2, CAMK1, CMC1, ATP6V0A1, ARL6, CENPE, ANP32E, CCNT1, BANF1, CASP6, ASL, CCN1, C2CD4B, AKIRIN2, REX1BD, DCTD, ATP10D, C9orf78, CDC123, CD151, BCL9L, C19orf73, ACOX3, ILRUN, COL26A1,
AGAP3, ASAH2B, CD81, BLOC1S5-TXNDC5, CRY2, ABT1, AGO1, COIL, DDX20, CREG1, C17orf58, BCL2, ARID3A, C1GALT1C1, AGMAT, ATP7B, APAF1, ACAP2, CLDN9, CCL13, CCDC112, C7orf25, CNBP, CCNG1, ANKH,
ADCY1, CBLB, ADCK5, BMI1, DDX1, AKAP5, CHRNA5, BPI, ADGRB2, ALDH18A1, CDC25B, ACY1, CWC27, B3GNT7, CORO2B, C1QTNF8, COL4A3, CNTNAP4, BCKDHB, ALG1, METTL26, ACYP1, ACADVL, BMP1, B3GAT2,
CDK17, BBIP1, CCDC184, ARF4, AVL9, CIMAP2, B4GALT6, C19orf12, CDKN2B-AS1, CCDC7, CTSL, CYFIP2, CD22, ARHGEF17, CEP162, CA1, C11orf24, CXCL2, CARINH, CALB2, ACADM, AFG3L1P, LINC02908, AGRN, VPS35L,
BRAP, CDC7, CMIP, ANKRD13B, AAMP, CLUH, ARID3C, AQP6, BGN, BOLA3, STMP1, BARX2, CHRM1, COL5A1, CDS1, ANP32A, ACTB, CFAP210, CCSER1, CTBP2, CALM3, KICS2, CAHM, ATP13A2, TEX55,
AKIRIN1, ARAP2, INAVA, ADAM15, CBS, ACTR1B, COG1, CAPNS1, ARHGEF26, DDIT3, COTL1, COL6A1, CNNM1, C8orf58, CIB1, CWH43, ASRGL1, ARHGAP22, ACTL9, ANKRD20A2P, MTRFR, AHDC1, DCAF16, AZIN2, CHSY3,
CPNE1, CSNK1A1, CC2D1A, BIK, BICDL3P, ADAMTS9-AS2, APOA1, DAB2, CPAP, CLMB, CREB3L1, AMPH, C22orf23, ACP1, B4GALNT2, CHAC1, CBLC, ALK, CRLF1, AIRIM, ASCC3, DCC, CATIP, AP3S1, ARHGAP11B,
AKAP10, CYP2R1, ADGRL1, B3GNT8, CATSPERD, AIG1, AFAP1, CCDC163, CLEC1B, C1S, ARSB, B4GALT1, CSNK1G1, B3GALNT2, CIDECP1, C1RL, CXADR, COL12A1, ABHD15, APRT, AGA, AUH, ARHGAP4, CACNA2D1, CT45A1,
SLIRP-OT1, CC2D1B, CELF3, ANKRD10, CYP26B1, CRACR2A, CXCL1, AMOTL1, CPOX, BCOR, CNOT6L, AJUBA, AXDND1, CCDC38, ARFGEF3, ASCL1, CYP4V2, CDC16, CFH, CEP350, CALM2, CCDC175, COL9A2, C9orf40, ANKS1A,
DDOST, CAMKK2, CATSPER2, AHRR, CIAO1, CST4, CCDC80, ARFGEF1, ARHGAP12, AEBP2, CCPG1, PRMT2IP, BAIAP2, AP1S3, CNNM4, ABLIM2, AGAP1, LINC02875, CARHSP1, CST2, CA13, CLN6, CHLSN, CABLES2, C4orf36,
AHR, ACBD4, C1RL-AS1, AQP3, ASCL2, CRISPLD2, AIFM2, ADM, BATF3, DACT1, BPNT1, CRBN, CIRSR, CRTC3, ATP1A2, CDC14A, ADAM17, DDAH1, COX7A2L, BTBD1, CXXC5, ACOX1, CDC42BPB, FAM241B, ASXL3,
AGO3, POU2AF3, ATP5ME, AAK1, C11orf71, ARMC6, CACNA2D2, ARHGEF18, ATP5F1E, BANP, CYP51A1, AP4E1, ACTG1, CD300LG, CCNDBP1, TMEM250, CD83, BNIP2, BRINP3, CHMP5, COBLL1, TEDC1, ATP5PD, CHURC1, ABHD18,
DDTL, CALB1, CCNG2, B4GALT7, APH1B, CREG2, AVEN, CLYBL, C3orf70, ARHGAP19-SLIT1, CDC45, CYP20A1, ATXN7L3B, BTBD17, CCL1, ATM, ANG, ACTR2, CEBPD, AGFG1, BTBD6, ARL4A, DCUN1D4, ARL5C, CDYL2,
CDH4, CRELD1, AQP12B, ARL2BP, CAPN1, CES3, CKLF, COX5A, COG2, BOLL, ANKRD13D, CNTNAP1, ALKBH4, C1QB, CCDC97, IFT38, ARPC5L, CLDN23, ARHGEF16, CBX2, GON7, ANKHD1, BAIAP2L1, CENPS, COL16A1,
CHRNA3, CRADD, DRC2, CSRNP1, ANAPC10, C5orf34, ADIRF, CFAP74, ALDH3B1, ANKLE1, ARMCX5, COX8A, C12orf43, BOLA1, CCT2, CDHR2, C8G, CNPY2, ARHGAP11A, BHMT, AP1B1P1, ALDOC, CNKSR1, CTSD, CARNMT1,
ADRA1B, ABCC8, APC, CDK2AP1, DAZAP1, C5orf22, CASKIN2, BOLA3-DT, C1GALT1, ADK, CAMSAP2, ADRA2A, CCDC87, CDK13, ANO5, CYB5A, ARF3, C3orf18, CCNL1, C12orf75, C19orf25, ABCC4, ANKRD13C, AVPR1A, DACH2,
DBNDD1, COL13A1, BIRC2, BUD13, ANK3, UQCC4, CHPF, ARAF, COLCA1, CYTIP, DBP, BAK1, ACVR1C, ATP11A, C16orf46, AANAT, ABHD3, CFAP299, TMEM132E-DT, COL21A1, CTXN1, DAGLA, CCDC146, AP1G2, ATL1,
AGTR1, BABAM2, ACOT7, CETN3, ARMH3, CASR, ADO, CERK, CKB, ALOX15, BAMBI, ARHGEF2, BHLHE40, ATXN7L3, CRYBB2P1, ABHD13, AKR1B15, CHD4, CDC42SE1, BMP2, ARHGAP27, COCH, CD82, CCER1, ATP7A,
ARMCX6, CENPL, ANKLE2, C5orf63, VPS50, CLSTN1, CLCN2, ADGRE5, CHST9, CHST11, CRYAA, ATAD1, CHD6, ARMC12, DDX11, ASB12, CCR1, ANKRD11, CFAP77, CMC2, ADAMTS6, CDC37L1, C1orf35, CDH3, AHCY,
DEMA1, ATG16L2, CATSPER2P1, MIR646HG, BAZ2B, COPS7A, ABHD8, BAG1, BAG2, TLE5, DDA1, AIF1L, ABCC5, COG3, APCDD1, BTBD3, BLVRA, AHNAK, C8orf44, CLSTN2, CMKLR1, CECR3, CPNE8, CNIH3, CTNS,
CC2D2B, ANKRD53, CDC42BPA, CPSF1, CEL, CTAG1A, BRD3, CLEC11A, CEP152, CACNG3, CTC1, CELF5, C12orf42, CDK8, ACTR3C, CPPED1, CYS1, ALPL, CHN1, CNST, FAAP100, AZI2, CCDC3, ATOX1, CHCHD7,
NOCT, CCDC121, CDK3, COPS3, CEACAM8, LINC02870, BCL7B, AKAP8L, CMTM4, CYP3A7, ANKMY2, BBOF1, CHORDC1, CXXC1, ADAMTSL3, CCNK, AKR7A2P1, CETN4P, CTDP1, ASB8, ANAPC7, CNOT6, CNKSR3, CAMK1D, ADAT2,
BCL11B, ARIH1, B2M, CFAP418, DBR1, DBF4, ARNT, ARMC5, ABCD4, CDKN3, C8orf44-SGK3, CRIPT, ALKBH5, ALYREF, CDKN2C, AACSP1, CLUL1, CISD3, AXIN2, CSNK1G2, CCDC69, AMZ2P1, APOM, BTBD10, ABR,
BRCA1, C10orf120, BRF2, ACOT1, CLIP1, ADAMTSL2, BTG1, CBX3, SVBP, AVPI1, ASB1, CYREN, COL1A1, CHP1, CHD5, CDC42BPG, ALDH3A2, CACNG7, CCDC148, CCDC178, COQ6, CRIM1, BRME1, CALCR, SELENOH,
ADCY6, APBB1IP, CCNC, CEBPE, DDX10, BAALC, AK9, CT45A3, S1PR3, CHCHD10, CPLX2, AAMDC, CTAG1B, CORIN, CAMK2N1, CLEC12B, AGBL5, MICOS13, ATCAY, CYP26C1, BAG5, CAPZA2, BCL2L13, BTF3, AKAP7,
ADISSP, CSTB, CCP110, CYB5R1, BRD7, CD160, CMSS1, ABCA17P, ALG11, CTDNEP1, C3orf49, ABHD10, MIR1915HG, COX11, ARMCX3, CNP, APP, ATF7IP, CHGB, STUM, CLIC6, ARTN, AR, CDC37, AP5M1,
ABCB7, DAD1, CMTM3, ANKRD42, CTBS, ALAD, ARHGAP10, CCDC74B, CYFIP1, ARFIP1, CELSR1, CACNA1G, ACSS2, ALDH1A3, CCDC102A, POPDC1-AS1, CTU1, ADAMTS9, AP2A2, C6orf141, BAALC-AS2, ARF5, B4GALT4, AP4B1, AURKB,
ACO2, ADAMTS3, ADGRG3, CRCP, C14orf119, CNOT7, COPS8, ATG2B, COA8, AHCYL1, CKLF-CMTM1, CDS2, CENPQ, CISH, ANAPC2, ZFTRAF1, ANKRD26P3, CD58, CSH2, CHSY1, ABLIM3, ANKRD20A4P, COG6, CORO2A, GRK2,
CTSC, AAAS, DMAC2, BOD1, BCL6, ANP32B, BTN2A1, AFAP1L1, CLU, CTSO, ADNP, BUB1B, BMP2K, COQ10A, AARD, CSTF2, DARS2, ANKFY1, DCAF5, B3GAT3, ALKBH6, CELSR3, ATAD3B, CREM, AOC2,
ALOX15P1, CHD7, AUP1, BTBD18, AKIP1, BICDL2, CYC1, CXCL12, ABHD5, IL40, BTF3L4, AMER3, AGER, C7orf57, ANKRD50, CNTN5, CCDC42, CDADC1, DAAM1, APPL1, CPEB3, ASB3, CEP120, CLMN, DCTN6,
CLGN, C8orf33, APOB, CERT1, AGPAT5, ANKRD44, ANKMY1, ATP6V0CP3, BASP1, C15orf61, HPF1, CGRRF1, LINC01621, CDKN2D, CYB5D2, ARSK, ACSM1, C3orf36, CEP85, ABCA3, C2orf72, C1orf210, ACTN1, CGB1, ACER2,
ANGPTL4, ABHD17C, CIMIP5, ASB6, ALDH6A1, C16orf86, CATSPERE, CHMP2A, COX8C, APEH, AHCTF1, CNTFR, ACAP3, DCAF17, C12orf57, B4GALT5, HAPSTR1, EOLA2, ANKRD52, ADCK2, EPOP, CIZ1, ABCD1, CDH2, C9orf43,
CLTC, APBB1, COLGALT1, CCDC144A, ASB7, CREB3L4, CELF1, ATP6V1A, ACSL4, CDK5R1, DCLK2, BDP1, DOCK8-AS1, BARD1, ARHGAP42, ADAM22, ALDH1B1, CABCOCO1, ALDH7A1, ACOT13, CCDC117, AGBL1, APBB2, CCDC149, CENPW,
COBL, CHAC2, CPLANE1, CLCN3, BRMS1L, CDRT15, ANTXR2, C5orf15, ADAP1, CTPS2, ANKRD6, CLIC4, CHMP1B, COA1, CCDC74A, COASY, BRAF, BMF, ARRDC1-AS1, CCDC144CP, ABI1, COL14A1, CRY1, CCR10, ANKRD19P,
CD9, C11orf21, ABCC10, BLVRB, CARS2, C16orf95, SLF1, CCDC92, CFAP20, CLCF1, CACNG2, CCDC180, APBA2, ACVR2B, TEKTIP1, CBL, ATP6V1F, CYP4F24P, RUSF1, COXFA4L3, ACSL6, CEP135, LINC02210, ACYP2, CCDC85B,
ARHGEF11, PCOTH, AKAP8, CDH18, CENPI, ATXN2, ATP6V1D, BRIX1, BMPER, DCTPP1, POLR1G, CAB39L, ABCA15P, ABTB2, MISO1, DRC12, BCAP31, ASIC1, CPED1, CSK, ANKHD1-EIF4EBP3, CDKN2B, ATP2A2, A2ML1, AMIGO3,
CDKL2, BRF1, DCP1B, CFP, BICD2, C2orf66, ADAR, CCDC12, ABCB9, CHCHD4, TMEM121B, BBLN, ACTR8, CBLL1, BCLAF1, ALG10, CLK2, ABCB10, ABHD11, COX7C, CLUHP3, AP3S2, ACKR3, ARID1A, CCDC13,
ANO6, API5, DCK, AGAP11, CLTA, ATXN7L1, CYB5R3, ADAM23, EMSY, CT45A6, COL4A4, ATG101, ABCA5, ARMC1, CEBPZ, COL1A2, ARL13B, AMDHD1, BTD, CUTC, CDCA7, AK4, DDX24, DCAF7, CCDC50,
CENPS-CORT, TMEM268, CSTF3, CRYBA1, ANKRD31, B9D1, CFAP184, ADPRS, IRX2-DT, DCTN1, CDK11A, CNDP2, CNOT10, BAZ1B, MAPDA, CDH1, ODAD1, BCRP2, ARID4B, CLOCK, DAZAP2, COG8, ATP8A2, CDK6, CELF6,
ARMC7, ASH1L, C1QA, CAMLG, ATAD2B, ASF1B, DCAF10, ANXA3, CTCFL, CRYBG1, ATP5F1B, ARMC10, CCDC142, C21orf58, BRSK2, CD44, HDHD5-AS1, CTNNA1, FIMP1, POPDC1, CERKL, CHCT1, ADRA1D, CHMP2B, ARCN1,
CTSA, BTN2A3P, COMTD1, AQP11, BAP1, C10orf88, BCR, BRWD1-AS1, ATOH7, BTN2A2, ABHD14B, APOA5, CREB3, C2orf42, CFL1P1, CRH, ALG2, TSPOAP1, CHRAC1, ANXA7, DAPK2, ART1, AQP7, C8orf74, ADCY8,
CLDN7, CHCHD5, CDK20, BAG3, ANKRD26, C1orf56, ANAPC11, CEMP1, ACTL8, CBX1, CUL3, C6orf89, ACHE, AQR, CYP4F22, CDC14B, CAPN5, CAPN13, BRD4, CDC42EP2, ARV1, ARMC2, GOLM2, CSHL1, CTDSPL,
C11orf86, ARFIP2, CDKL1, ARL2-SNX15, ANLN, COQ7, BCCIP, CTTN, ADIPOR1, ATP2B4, ATP5F1D, CPE, BRWD3, CCDC88B, CDAN1, BRI3BP, DBIL5P, APOL1, AP1AR, SOFU1, ATP6V1G1, AFMID, CLN8, ADPRM, CASD1,
ADSS2, ADIPOR2, ANXA4, CIPC, BICDL1, RMC1, ANKIB1, CFAP276, C22orf31, COA3, ACOT4, BMPR1B, ASAP2, C6orf120, CXorf66, CEP76, C1QTNF1, CCT6A3P, CSPG5, C6orf62, CST9, ASF1A, CHMP4A, CASC2, CXCL3,
DCTN2, CDK5, BOK, ATP6V0A4, ARL1, ACTR3, CD80, CLPB, ATR, CHMP3, CNOT8, ASTL, CDPF1, CDKN1C, DMAC2L, CR2, DDHD1, CHURC1-FNTB, CHDH, CRKL, CTDSP1, DDI2, CHST14, CMTR2, ADRA2C,
C2CD5, CAPRIN2, ABHD1, CADPS, CPT1C, C3orf80, CCDC170, YJU2, CENPB, ATP6AP1, ALG13, CCDC83, ACBD5, CNN3, DDHD2, GPAT4, BIRC3, ACAD10, CCNT2, CCDC127, ADCY4, CNIH1, CRIP1, CDCA4, ABHD6,
CABP1, BUD31, BIVM, CPSF4, BCAM, ADARB1, CEP112, CIITA, ARHGEF40, C19orf44, LCOR, BACE2, ATP8A1, CYTH2, COX14, CYSRT1, ATP6V0D1, CAB39, B3GNT5, CDK5RAP1, CCDC174, CCDC88C, BPGM, AP3M2, AJAP1,
BNIP3, ATF6, BCAP29, CHD9, COA5, CROT, AQP12A, PAK6-AS1, CLINT1, ANKS1B, CFAP157, AACS, CCT7, CD63, CCDC85A, CACNB2, CD164, ANXA2R, BCAR3, CMPK1, ATP6V0E1, AGO2, ARFGAP2, CDC27, CEP70,
ATP9B, FYB2, ANKRD20A5P, BMPR1A, CACUL1, ARHGAP5-AS1, CDC34, AZIN1, AKT1, CAP1, ACADL, CORO1C, ATP6V0B, DCBLD2, DCBLD1, DCLRE1C, AUNIP, ANKRD18A, ASPM, ADGRA2, DDB2, DBNDD2, APPL2, CALCOCO2, BAZ2A,
APMAP, CHD1, MOSMO, CAMSAP3, QTGAL, APLN, AKR1A1, CNOT3, CEBPB, ALOX12P2, AZGP1P1, ATP5MC1, CCRL2, CBLN2, CHAF1A, CTR9, ARHGAP21, ACAT1, B4GALNT1, AMZ1, COPS7B, AK2, CPSF3, ATP6V1G2, COX20,
ARF6, DALRD3, CROCC, DCAF12L2, C20orf203, AGBL3, CCNB2, BCL2L11, AGGF1, DCLK3, ANXA2, CEP192, CNFN, AURKA, CD8A, ATF7IP2, CILP, CPSF6, DNAAF9, CAPN7, CKS2, COL6A2, COL19A1, CYP2U1, CHD1L,
COMMD2, C4orf46, ANKAR, CTDSPL2, AIPL1, AMDHD2, FMC1, ARL8B, CBX6, CBFB, ATF2, C1QC, ADAMTS7, CENPP, CYB5D1, ATP1B3, BACC1, ODAD2, ALG3, BDNF-AS, CAAP1, CPZ, BBS2, CHRNE, ALMS1,
ATP6V1C1, COL20A1, ADAMTSL4, ARHGAP24, BCL11A, CCDC77, CDC42EP1, CDK10, CCL27, GPAT3, DDIAS, ARHGAP26, AIMP2, EPCIP-AS1, CDRT15P3, ANAPC1, DACT3, CCDC71L, B3GALT6, KCNJ5-AS1, ALS2CL, TMEM267, ADAMTS12, ASAP3, DAPK3,
CD300C, CSTF1, CSPP1, CNTNAP2, CISD1, ANXA11, CFAP61, ASXL2, BAD, CIC, COX6A1, AARS2, C8orf34, AVPR1B, ALG8, CYB5R4, CXorf38, CHRNA7, ANKRD12, CCL8, ATP1A1, ANKRD36B, ADAMTS19, CUL7, CCDC93,
CHMP6, ARL3, ARRDC3, DCP1A, CLDN11, AK7, CCDC51, AIP, CAMK2D, BOLA2, ANAPC4, PGCKA1, ANKRD18B, CEACAM1, C2CD2, BBS5, ALG1L1P, ACOT11, C1orf52, ARHGDIA, CIT, ARL6IP4, CFDP1, BCL6B, ALDH5A1,
CRLF3, ARPC3, AXIN1, DCAF4, CXCL11, ANKRD27, ADAMTS1, ARHGAP18, XTBD1, ACTL10, BEND3, CAMKV, ADRA2B, AMD1, ALDH1A2, ARVCF, AHI1, CYSTM1, SMIM29, CREBL2, CA14, CACNA1D, ATP5MC2, CDH24, CHCHD6,
AKR7A3, DCAF15, AHSA1, COMMD10, ZFTA, DCXR, CNEP1R1, CDCA7L, AGPAT3, ADPGK, BYSL, AFF4, CLIC3, CD14, C9orf50, EOLA1, ANKRD36, CCDC6, CCDC63, RBIS, CTIF, COMMD8, CYTH4, ARID4A, CXCR3,
CACNA1C, ARMCX1, C2CD4D, CDR2L, BLM, RIMOC1, ATP9A, CYP39A1, CCDC88A, ATP8B3, CPNE5, CTHRC1, HIKESHI, CCSAP, ADRB1, CRHR2, DCLRE1B, DBN1, TRIR, CCNJL, ASGR1, CYBC1, ARL5A, AP2M1, RAB5IF,
ARMH1, AGAP2, CPSF7, CHMP4C, ALCAM, ATG4A, ANKRD34C, ATP5MC3, DDIT4, BIRC7, BPTF, CCSER2, BEST4, ACO1, CA5B, CCNB1, CTNNB1, CENPO, ANKRD20A11P, ADGRA3, ATP13A1, CAMTA2, AMACR, ZNF22-AS1, ASB13,
CCDC150, CAMKK1, PIERCE1, ANKRD20A3P, ATG13, CSRP1, CEBPG, ARFGEF2, CADPS2, CRTAP, DDAH2, CHST7, ARHGAP44, ANO9, COMMD9, CLDN4, COPZ2, NICOL1, ADAMTS8, ATF1, CRNDE, CA11, AMBP, CFAP70, ADGRE2,
BICD1, BBS9, ATN1, ACIN1, BCS1L, AK3, CFAP46, CHST2, CDC20B, C1orf174, ACTL7B, ODAD3, AP3B1, ABHD17B, CSMD3, ATP5MG, AMER1, ACTL6A, CAND1, CCNE2, CIART, C18ORF21, ATOH8, ANKRD9, COL8A2,
AMIGO2, CGN, C15orf40, C11orf96, DCTN4, C6orf132, CLDN1, ARHGAP29, BNIP3L, CRK, CASKIN1, APLP2, ANGEL1, C2orf81, CLTB, CRIP2, AKTIP, CUEDC2, ADRB2, ADAMTS4, SPMIP4, COPZ1, ARIH2, CCDC110, ALG5,
CALR, ANGPTL5, BUB3, ARHGEF39, BCL7C, ARAP1, CLN5, ADCY5, APBA3, BCAS4, DORIP1, CCDC124, BPHL, CNTROB, CDK14, ARSG, CIMIP2C, CYTL1, CALCB, C1orf122, HROB, CRB2, ALKBH1, BZW1, CMTM8,
CARM1, CRYM, CCDC122, CNNM2, ACER3, MIX23, B3GALT4, AP3M1, BEX5, DBX2, ADAMTS14, ARHGEF12, CDK5RAP3, ABTB3, C1orf220, C18orf54, CD2BP2, CCBE1, CTCF, CXCR4, BCAT2, ASTN2, C3orf52, ADAM12, CD274,
CRABP2, ARL2, ANKRD28, CEP63, CRISPLD1, ACTA2, B3GALNT1, AASS, C9orf163, BAZ1A, SPACDR, CYP4A11, CCZ1, CCDC34, BCL2L14, CCNO, BMP8B, CDH15, CCDC39, BBX, ATG12, ADCK1, CCNYL1, CSF3, C2orf69,
ARID2, CEP57, CACNB3, CSDE1, CENPBD1P, C2CD4A, BLID, CD55, ANKRD46, CLN3, CCNA2, AKR1E2, CYB561, ATP8B2, CHST3, CCL16, MTRES1, ACAD11, ARPC2, CARD9, CCM2, ATP5F1C, SPOUT1, ARL6IP1, C1QL4,
ANKRD2, ATXN1, AASDHPPT, ADAM10, AGPAT4-IT1, CD1B, CDKN2AIP, ADGRB3, ACE, ACTR3B, CCDC90B, AKAP1, COL23A1, ADRM1, CRYBG2, CHRNB1, BEND6, ALOXE3, AFF1, CAV2, BATF2, CAV1, CRYBA2, ACLY, COX18,
ACAA1, AKAP9, CCN2, CPNE3, CEPT1, CNPY1, BOD1L1, CENPN, CRSP8P, CSRP2, C1orf50, BLOC1S4, CAMK2B, CFD, C16orf82, FAM174C, CFAP43, CHN2, CHRNB4, BTBD7, BRPF3, CPSF2, ASNS, CPEB2, ANKS6,
CCNP, CPS1, COL6A4P1, BORCS6, CUX2, APLF, BHLHE41, B3GLCT, AP1S2, CFAP410, BRK1, COQ2, CREBZF, ALDH16A1, INTS15, COMMD7, CARD19, CCDC144BP, CYB561D1, DAAM2, CUL5, CACNG4, DAZL, BECN1, CASP7,
CASP2, CGB7, APOE, CA2, COPG2, CREB1, CIB3, ALX4, CTNND2, CDC73, ABHD14A, ATMIN, CNTNAP3, CBR4, CEMIP, BKGD, CITED2, NCBP3, CGB2, AURKAIP1, YWHAH-AS1, CEP57L1, ATG7, ANKRD17, ACP2,
ACP6, CAMSAP1, ARPC1A, ATF4, AJM1, C10orf95, BACE1, CBX3P2, CMAHP, CREBBP, ACBD7, ACTR5, ASPHD1, ARPC5, B3GALT5-AS1, DIPK2A, CYP1B1, ARG2, CYP27B1, CNOT2, CFAP69, CDCA8, CDX1, DDX12P, COQ10B,
ATP1B1, ARHGAP40, CREB3L2, ATL2, SAXO5, CEP126, ACSF2, BBS10, CEP104, ATG10, CHST13, APOO, CCZ1B, CT45A5, CFAP206, ABCB8, APOBEC3B, ATF5, CSRNP2, CUL4A, ATL3, TRAPPC14, CDKL4, D2HGDH, CD276,
APOL5, C10orf90, CHST15, BPIFB4, CHD3, RLIG1, CACHD1, CACFD1, ALDH3A1, ANKRD63, ATP6V0E2, ABRACL, BNC2, ACBD3, BOK-AS1, ASNSD1, CEP83, BCL2L1, B3GNT2, BRWD1, CCDC43, FAM241A, ADORA1, ODR4, CCDC40,
ARL6IP5, CCDC59, CDH22, CKAP4, ALKBH2, CBX4, PRXL2C, LINC02902, CDRT15P1, CDC42SE2, BMP6, ABCB6, BTG2, C9orf85, AFTPH, CIB2, DCUN1D2, ATXN2L, LINC03040, ABCA2, ADORA2B, CERS1, C1orf115, BOC, C20orf96,
CHST8, C22orf46P, CCR5, BTC, ARHGEF28, COX5B, AADAT, C17orf75, CREB5, CTNNA2, ATP5MJ, ARMCX5-GPRASP2, CAMK4, CDK9, CAGE1, ATXN7L2, CFTR, CPNE2, BLOC1S5, AEN, CDIPT, RTL10, APOD, LIAT1, MAIP1,
CT62, SGF29, CDC42EP4, BNIP1, ATXN1L, ANKRD20A8P, ARMC3, CYP26A1, ANKRD34B, BCAT1, DDX23, CCT6B, AMFR, BRAT1, C12orf71, CSGALNACT2, CHRM4, ADGRF3, CDKN2A, BACH2, CCDC9B, CCDC144NL, COX15, CNTD1, BLOC1S2,
ADAM32, ASAH1, CNTN4, DDX18, CENPV, CASP9, GPRASP3, C1QL2, BMP8A, ANKRD39, TEX44, BTRC, ARHGAP5, CCDC66, CKAP5, AOX1, ALG10B, CLDN2, ATPAF2, ANXA6, CSNK1G3, ARRDC1, CHPT1, BEX2, C17orf107,
CAST, C3orf38, CACNA1S, CAD, ARHGEF37, APBA1, CFAP47, ATE1, BBS12, CCNI2, CYP46A1, KYAT1, ARHGAP17, CUL9, COMT, ARPP19, BLOC1S3, CNOT11, CHST12, CUX1, RRM2, ADM5, CASC3, CTNNAL1, SPRING1,
AK5, ACBD6, AKR1C2, COG5, ACVR1, ABCE1, SAMTOR, AGPAT2, CCDC138, MTNAP1, CDON, CRTC1, CALM1

Set: CTCF_MCF-7_hg19_4
